NONHSAG032141
Homo sapiens, miEAA, NPInter mature

microRNAs (15):
- hsa-miR-19b-1-5p
- hsa-miR-361-3p
- hsa-miR-3666
- hsa-miR-130b-3p
- hsa-miR-301a-3p
- hsa-miR-6884-5p
- hsa-miR-369-3p
- hsa-miR-130a-3p
- hsa-miR-376c-3p
- hsa-miR-212-5p
- hsa-miR-132-3p
- hsa-miR-208b-3p
- hsa-miR-455-3p
- hsa-miR-144-3p
- hsa-miR-485-3p
